Organism: Mus musculus
Source: Alliance of Genome Resources disease annotations
Evidence codes: IEA electronic annotation; TAS traceable author statement

Associated genes (1):
- Cd320 (CD320 antigen): implicated, TAS (Cd320<Gt(CC0426)Wtsi>) PMID:23430977 | implicated via orthology, IEA based on CD320 (Hsa)

Disease: methylmalonic acidemia due to transcobalamin receptor defect
A methylmalonic acidemia characterized by autosomal recessive inheritance of low uptake of transcobalamin-bound cobalamin, but normal conversion to adenosylcobalamin and methylcobalamin and that has material basis in mutation in the CD320 gene.
Identifier: DOID:0060741
Synonyms: MATR; methylmalonic acidemia, TCblR type; methylmalonic aciduria due to transcobalamin receptor defect; methylmalonic aciduria, transient, due to transcobalamin receptor defect
Parent terms: is a methylmalonic acidemia
